Gene list: Congenital abnormal Synostosis
Species: Homo sapiens
Database: Enrichr library DisGeNET
Set type: genes associated with a disease
Resource: https://www.disgenet.org

Genes (14):
NELL1, FGFR2, GDF6, FLNB, FGFR3, EFNA4, NOG, TWIST1, FGF9, ZIC1, MSX2, CUP2Q35, HOXA11, TCF12
